Organism: Danio rerio
Source: Gene Ontology annotations
Aspect: biological process
Evidence codes: IBA biological aspect of ancestor

Genes annotated directly: involved in, IBA (7):
- ppp1r3db (protein phosphatase 1, regulatory subunit 3Db)
- ppp1r3cb (protein phosphatase 1, regulatory subunit 3Cb)
- ppp1r3c2a (protein phosphatase 1 regulatory subunit 3C2, duplicate a)
- ppp1r3b (protein phosphatase 1, regulatory subunit 3B)
- ppp1r3g (protein phosphatase 1 regulatory subunit 3G)
- ppp1r3ca (protein phosphatase 1, regulatory subunit 3Ca)
- ppp1r3da (protein phosphatase 1, regulatory subunit 3Da)

Further genes annotated to more specific terms (2):
- inpp5kb (inositol polyphosphate-5-phosphatase Kb)
- inpp5ka (inositol polyphosphate-5-phosphatase Ka)

GO term: regulation of glycogen biosynthetic process
Any process that modulates the frequency, rate or extent of the chemical reactions and pathways resulting in the formation of glycogen.
Identifier: GO:0005979
Synonyms: regulation of glycogen anabolism; regulation of glycogen biosynthesis; regulation of glycogen formation; regulation of glycogen synthesis
Parent terms: is a regulation of glucan biosynthetic process; is a regulation of glycogen metabolic process
Regulates: regulates glycogen biosynthetic process
Child terms with annotated genes: negative regulation of glycogen biosynthetic process (2)
